Senior Loken Syndrome
Homo sapiens, Enrichr library Rare Diseases AutoRIF Gene Lists

Set type: genes associated with a disease
Resource: https://amp.pharm.mssm.edu/geneshot/

Genes (48):
- AHI1 (Abelson helper integration site 1)
- ARL13B (ARF like GTPase 13B)
- C2 (complement C2)
- CA2 (carbonic anhydrase 2)
- CC2D2A (coiled-coil and C2 domain containing 2A)
- CEL (carboxyl ester lipase)
- CEP290 (centrosomal protein 290)
- CETN2 (centrin 2)
- CRB1 (crumbs cell polarity complex component 1)
- CRX (cone-rod homeobox)
- ERG (ETS transcription factor ERG)
- GAL (galanin and GMAP prepropeptide)
- GLIS2 (GLIS family zinc finger 2)
- GUCY2D (guanylate cyclase 2D, retinal)
- IFT140 (intraflagellar transport 140)
- IFT88 (intraflagellar transport 88)
- INF2 (inverted formin 2)
- INPP5E (inositol polyphosphate-5-phosphatase E)
- INVS (inversin)
- IQCB1 (IQ motif containing B1)
- MALL (mal, T cell differentiation protein like)
- MARCO (macrophage receptor with collagenous structure)
- MKS1 (MKS transition zone complex subunit 1)
- NEK8 (NIMA related kinase 8)
- NPHP1 (nephrocystin 1)
- NPHP3 (nephrocystin 3)
- NPHP4 (nephrocystin 4)
- NRL (neural retina leucine zipper)
- PGR (progesterone receptor)
- PKD2 (polycystin 2, transient receptor potential cation channel)
- PKHD1 (PKHD1 ciliary IPT domain containing fibrocystin/polyductin)
- RCC1 (regulator of chromosome condensation 1)
- REN (renin)
- RP1 (RP1 axonemal microtubule associated)
- RPE65 (retinoid isomerohydrolase RPE65)
- RPGR (retinitis pigmentosa GTPase regulator)
- RPGRIP1 (RPGR interacting protein 1)
- RPGRIP1L (RPGRIP1 like)
- SDCCAG8 (SHH signaling and ciliogenesis regulator SDCCAG8)
- SRC (SRC proto-oncogene, non-receptor tyrosine kinase)
- TMEM216 (transmembrane protein 216)
- TMEM218 (transmembrane protein 218)
- TMEM67 (transmembrane protein 67)
- TTC21B (tetratricopeptide repeat domain 21B)
- UMOD (uromodulin)
- WDR19 (WD repeat domain 19)
- WNT1 (Wnt family member 1)
- XPNPEP3 (X-prolyl aminopeptidase 3)
